Phenotype: sensitive to 5-fluorouracil
Species: Schizosaccharomyces pombe
Database: PomBase single-locus phenotype annotations
Description: A phenotype observed in the vegetative growth phase of the life cycle in which cells show increased sensitivity to 5-fluorouracil. Cells stop growing (and may die) at a concentration of 5-fluorouracil that allows wild type cells to grow.
Identifier: FYPO:0004325
Synonyms: hypersensitive to 5-fluorouracil; sensitive to 5-fluorouracil during vegetative growth; sensitive to 5-FU
Parent terms: is a increased sensitivity to chemical during vegetative growth

Genes whose perturbation gives this phenotype (343):
- res2: res2delta (deletion, cell growth assay) PMID:25483073
- vps3: vps3delta (deletion, cell growth assay) PMID:25483073
- mde4: mde4delta (deletion, cell growth assay) PMID:25483073
- snt2: snt2delta (deletion, cell growth assay) PMID:25483073
- cyb502: cyb502delta (deletion, cell growth assay) PMID:25483073
- rnc1: rnc1delta (deletion, cell growth assay) PMID:25483073
- gdi1: gdi1-i11 (unknown, Not assayed or wild type, cell growth assay) PMID:27255861
- cdr2: cdr2delta (deletion, cell growth assay) PMID:25483073
- rpa12: rpa12delta (deletion, cell growth assay) PMID:25483073
- pub1: pub1delta (deletion, cell growth assay) PMID:26536126
- ria1: ria1delta (deletion, cell growth assay) PMID:25483073
- cgr1: cgr1delta (deletion, cell growth assay) PMID:24223771
- ddb1: ddb1delta (deletion, cell growth assay) PMID:25483073
- pob3: pob3delta (deletion, cell growth assay) PMID:25483073
- vps66: vps66delta (deletion, cell growth assay) PMID:25483073
- trm8: trm8delta (deletion, cell growth assay) PMID:25483073; trm8delta (deletion, cell growth assay) PMID:32841241; trm8delta (deletion, cell growth assay) PMID:38295128
- rad57: rad57delta (deletion, microscopy) PMID:27255861
- lem2: lem2delta (deletion, cell growth assay) PMID:25483073
- fep1: fep1delta (deletion, cell growth assay) PMID:25483073
- rpl1902: rpl1902delta (deletion, cell growth assay) PMID:25483073
- wis4: wis4delta (deletion, cell growth assay) PMID:25483073
- clr4: clr4delta (deletion, cell growth assay) PMID:25483073; clr4delta (deletion, cell growth assay) PMID:37445861
- coq6: coq6delta (deletion, cell growth assay) PMID:37445861
- gms2: gms2delta (deletion, cell growth assay) PMID:25483073
- tho7 (THO complex subunit Tho7): tho7delta (deletion, cell growth assay) PMID:25483073
- vps1301: vps1301delta (deletion, cell growth assay) PMID:25483073
- SPOM_SPCC126.08C: SPCC126.08cdelta (deletion, cell growth assay) PMID:25483073
- erg32: erg32delta (deletion, cell growth assay) PMID:25483073
- yaf9: yaf9delta (deletion, cell growth assay) PMID:37445861
- nup40: nup40delta (deletion, cell growth assay) PMID:25483073
- rpl4301: rpl4301delta (deletion, microscopy) PMID:27255861
- swi6: swi6delta (deletion, cell growth assay) PMID:25483073
- nat2: nat2delta (deletion, cell growth assay) PMID:25483073
- nup60: nup60delta (deletion, cell growth assay) PMID:25483073
- moe1: moe1delta (deletion, cell growth assay) PMID:25483073
- swc3: swc3delta (deletion, cell growth assay) PMID:25483073
- tas3: tas3delta (deletion, cell growth assay) PMID:25483073; tas3delta (deletion, cell growth assay) PMID:37445861
- ckb1: ckb1delta (deletion, cell growth assay) PMID:25483073; ckb1delta (deletion, cell growth assay) PMID:36779416
- erv14: erv14delta (deletion, cell growth assay) PMID:25483073
- nop16 (ribosome biogenesis protein Nop16): nop16delta (deletion, cell growth assay) PMID:25483073
- atp11: atp11delta (deletion, cell growth assay) PMID:25483073
- trm734: trm734delta (deletion, cell growth assay) PMID:25483073
- rxt3: rxt3delta (deletion, cell growth assay) PMID:25483073
- pxl1: pxl1delta (deletion, cell growth assay) PMID:25483073
- pht1: pht1delta (deletion, cell growth assay) PMID:25483073
- tip1: tip1delta (deletion, cell growth assay) PMID:25483073
- SPOM_SPAC3F10.16C: SPAC3F10.16cdelta (deletion, cell growth assay) PMID:25483073; SPAC3F10.16cdelta (deletion, microscopy) PMID:27255861
- rsc1: rsc1delta (deletion, cell growth assay) PMID:25483073; rsc1delta (deletion, cell growth assay) PMID:37445861
- duo1 (DASH complex subunit Duo1): duo1delta (deletion, cell growth assay) PMID:25483073; duo1delta (deletion, microscopy) PMID:27255861; duo1delta (deletion, cell growth assay) PMID:37445861
- brl1: brl1delta (deletion, cell growth assay) PMID:25483073
- fbh1: fbh1delta (deletion, cell growth assay) PMID:25483073
- pst2: pst2delta (deletion, cell growth assay) PMID:25483073
- vps26 (retromer complex arrestin related endocytic adaptor ubunit Vps26): vps26delta (deletion, cell growth assay) PMID:25483073; vps26delta (deletion, microscopy) PMID:27255861
- npp106: npp106delta (deletion, cell growth assay) PMID:37445861
- trm13: trm13delta (deletion, cell growth assay) PMID:25483073
- cwf21: cwf21delta (deletion, cell growth assay) PMID:25483073
- rad54: rad54delta (deletion, cell growth assay) PMID:37445861
- ryh1: ryh1delta (deletion, cell growth assay) PMID:25483073; ryh1delta (deletion, cell growth assay) PMID:27255861
- ppk25: ppk25delta (deletion, cell growth assay) PMID:25483073
- rpl1702: rpl1702delta (deletion, cell growth assay) PMID:25483073
- rpl2701: rpl2701delta (deletion, cell growth assay) PMID:25483073
- rav2: rav2delta (deletion, cell growth assay) PMID:25483073
- ash2: ash2delta (deletion, cell growth assay) PMID:25483073
- rbd1: rbd1delta (deletion, cell growth assay) PMID:25483073
- dad2: dad2delta (deletion, cell growth assay) PMID:37445861
- rpl2502: rpl2502delta (deletion, cell growth assay) PMID:25483073
- cuf1: cuf1delta (deletion, cell growth assay) PMID:25483073
- apl2: apl2delta (deletion, microscopy) PMID:27255861; apl2delta (deletion, cell growth assay) PMID:27255861
- csr102: csr102delta (deletion, cell growth assay) PMID:25483073
- SPOM_SPAC977.17: aqp1delta (deletion, cell growth assay) PMID:25483073
- ppr1: ppr1delta (deletion, cell growth assay) PMID:25483073; ppr1delta (deletion, cell growth assay) PMID:37445861
- ebp1: ebp1delta (deletion, microscopy) PMID:27255861
- ase1 (antiparallel microtubule cross-linking factor Ase1): ase1delta (deletion, cell growth assay) PMID:37445861
- snx3 (sorting nexin Snx3): snx3delta (deletion, cell growth assay) PMID:25483073
- ctp1: ctp1delta (deletion, cell growth assay) PMID:37445861
- efc25: efc25delta (deletion, cell growth assay) PMID:25483073
- vps38: vps38delta (deletion, cell growth assay) PMID:25483073
- ptc2: ptc2delta (deletion, microscopy) PMID:27255861
- wdr7: wdr7delta (deletion, cell growth assay) PMID:37445861
- sgf29: sgf29delta (deletion, cell growth assay) PMID:25483073
- SPOM_SPCC794.03: SPCC794.03delta (deletion, cell growth assay) PMID:25483073
- ips1: ips1delta (deletion, microscopy) PMID:27255861; ips1delta (deletion, cell growth assay) PMID:24223771
- ccp1: ccp1delta (deletion, microscopy) PMID:27255861
- are2: are2delta (deletion, cell growth assay) PMID:25483073; are2delta (deletion, microscopy) PMID:27255861
- ftp105: hid1delta (deletion, cell growth assay) PMID:25483073
- rdp1: rdp1delta (deletion, cell growth assay) PMID:25483073; rdp1delta (deletion, cell growth assay) PMID:37445861
- sec73: sec73delta (deletion, cell growth assay) PMID:25483073
- dad3: dad3delta (deletion, cell growth assay) PMID:25483073; dad3delta (deletion, microscopy) PMID:27255861; dad3delta (deletion, cell growth assay) PMID:37445861
- SPOM_SPBC1861.05: SPBC1861.05delta (deletion, cell growth assay) PMID:25483073; SPBC1861.05delta (deletion, microscopy) PMID:27255861; SPBC1861.05delta (deletion, cell growth assay) PMID:24223771
- mcs4: mcs4delta (deletion, cell growth assay) PMID:25483073
- reg1: reg1delta (deletion, microscopy) PMID:27255861
- ypt7: ypt7delta (deletion, cell growth assay) PMID:25483073
- alp13: alp13delta (deletion, cell growth assay) PMID:25483073
- hrp1: hrp1delta (deletion, cell growth assay) PMID:25483073
- ubr1: ubr1delta (deletion, cell growth assay) PMID:25483073; ubr1delta (deletion, microscopy) PMID:27255861
- osh41: osh41delta (deletion, cell growth assay) PMID:25483073
- leu5: leu5delta (deletion, cell growth assay) PMID:37445861
- spc19 (DASH complex subunit Spc19): spc19delta (deletion, cell growth assay) PMID:25483073; spc19delta (deletion, microscopy) PMID:27255861
- vps901: vps901delta (deletion, cell growth assay) PMID:37445861
- tif308 (translation initiation factor eIF3h (p40)): tif308delta (deletion, cell growth assay) PMID:25483073
- lsg1: lsg1delta (deletion, cell growth assay) PMID:25483073
- ker1: ker1delta (deletion, microscopy) PMID:27255861
- mmd1 (deoxyhypusine hydroxylase): mmd1delta (deletion, cell growth assay) PMID:25483073
- aar2: aar2delta (deletion, cell growth assay) PMID:24223771
- mas5: mas5delta (deletion, cell growth assay) PMID:25483073
- coq7 (ubiquinone biosynthesis protein Coq7): coq7delta (deletion, cell growth assay) PMID:37445861
- rsc4: rsc4delta (deletion, cell growth assay) PMID:25483073; rsc4delta (deletion, cell growth assay) PMID:37445861
- mhf1: mhf1delta (deletion, cell growth assay) PMID:25483073; mhf1delta (deletion, microscopy) PMID:27255861; mhf1delta (deletion, cell growth assay) PMID:37445861
- saf5: saf5delta (deletion, cell growth assay) PMID:25483073
- arp8: arp8delta (deletion, cell growth assay) PMID:37445861
- vps17: vps17delta (deletion, cell growth assay) PMID:25483073; vps17delta (deletion, microscopy) PMID:27255861
- pus1: pus1delta (deletion, cell growth assay) PMID:25483073; pus1delta (deletion, microscopy) PMID:27255861; pus1delta (deletion, cell growth assay) PMID:24223771
- med10: med10delta (deletion, cell growth assay) PMID:25483073
- trm61: trm61delta (deletion, cell growth assay) PMID:25483073
- spt20: spt20delta (deletion, cell growth assay) PMID:25483073
- pho8: pho8delta (deletion, cell growth assay) PMID:25483073
- pfl8: pfl8delta (deletion, cell growth assay) PMID:25483073
- vps8: vps8delta (deletion, cell growth assay) PMID:25483073
- csi1: csi1delta (deletion, cell growth assay) PMID:25483073
- apl5 (AP-3 adaptor complex subunit Apl5): apl5delta (deletion, cell growth assay) PMID:25483073
- cid12: cid12delta (deletion, cell growth assay) PMID:25483073; cid12delta (deletion, cell growth assay) PMID:37445861
- mso1 (exocytic docking protein Mso1): mso1delta (deletion, microscopy) PMID:27255861
- SPOM_SPAC18G6.13: eas1delta (deletion, microscopy) PMID:27255861
- SPOM_SPAC13C5.04 (amidotransferase): SPAC13C5.04delta (deletion, cell growth assay) PMID:25483073
- ric1: ric1delta (deletion, cell growth assay) PMID:25483073; ric1delta (deletion, cell growth assay) PMID:27255861
- swc2: swc2delta (deletion, cell growth assay) PMID:25483073
- ace2: ace2delta (deletion, cell growth assay) PMID:25483073
- swc5: swc5delta (deletion, cell growth assay) PMID:25483073
- cpc2: cpc2delta (deletion, cell growth assay) PMID:25483073
- wdr83 (WD repeat-containing protein): wdr83delta (deletion, cell growth assay) PMID:24223771
- spn1: spn1delta (deletion, cell growth assay) PMID:25483073
- ppn1: ppn1delta (deletion, cell growth assay) PMID:25483073
- tea2: tea2delta (deletion, cell growth assay) PMID:25483073
- vas2 (AP-1 complex subunit sigma): vas2delta (deletion, cell growth assay) PMID:25483073
- php3: php3delta (deletion, cell growth assay) PMID:37445861
- rdh54: rdh54delta (deletion, cell growth assay) PMID:25483073
- erp5: erp5delta (deletion, cell growth assay) PMID:25483073
- ada2 (SAGA complex subunit Ada2): ada2delta (deletion, cell growth assay) PMID:25483073; ada2delta (deletion, microscopy) PMID:27255861; ada2delta (deletion, cell growth assay) PMID:37445861
- aut12: mon1delta (deletion, cell growth assay) PMID:25483073
- vps71: vps71delta (deletion, cell growth assay) PMID:25483073
- SPOM_SPBC16A3.17C: SPBC16A3.17cdelta (deletion, cell growth assay) PMID:25483073
- vps29: vps29delta (deletion, cell growth assay) PMID:25483073; vps29delta (deletion, microscopy) PMID:27255861
- reb1: reb1delta (deletion, cell growth assay) PMID:25483073
- SPOM_SPBC17A3.05C: SPBC17A3.05cdelta (deletion, cell growth assay) PMID:25483073
- mss1: mss1delta (deletion, microscopy) PMID:27255861
- gep4: gep4delta (deletion, cell growth assay) PMID:25483073
- exo2: exo2delta (deletion, cell growth assay) PMID:25483073
- irc6: irc6delta (deletion, cell growth assay) PMID:25483073
- red1: red1delta (deletion, microscopy) PMID:27255861
- prw1: prw1delta (deletion, cell growth assay) PMID:25483073
- hta1: hta1delta (deletion, cell growth assay) PMID:25483073
- pdt1: pdt1delta (deletion, cell growth assay) PMID:25483073
- tma22: tma22delta (deletion, microscopy) PMID:27255861
- csm1: csm1delta (deletion, cell growth assay) PMID:25483073
- dsk1: dsk1delta (deletion, cell growth assay) PMID:25483073
- atp10 (F1-F0 ATPase assembly protein): atp10delta (deletion, cell growth assay) PMID:25483073
- iec1 (Ino80 complex subunit Iec1): iec1delta (deletion, cell growth assay) PMID:25483073
- med20: med20delta (deletion, cell growth assay) PMID:25483073
- pnk1: pnk1delta (deletion, microscopy) PMID:27255861
- coq4: coq4delta (deletion, cell growth assay) PMID:37445861
- dus3 (tRNA dihydrouridine synthase Dus3): dus3delta (deletion, cell growth assay) PMID:25483073; dus3delta (deletion, microscopy) PMID:27255861; dus3delta (deletion, cell growth assay) PMID:24223771
- otg2: otg2delta (deletion, cell growth assay) PMID:25483073
- apl4: apl4delta (deletion, microscopy) PMID:27255861; apl4delta (deletion, cell growth assay) PMID:27255861
- alg12: alg12delta (deletion, cell growth assay) PMID:25483073
- shf1: shf1delta (deletion, cell growth assay) PMID:25483073
- css1: css1delta (deletion, cell growth assay) PMID:25483073
- pmr1: pmr1delta (deletion, cell growth assay) PMID:25483073
- png2 (chromatin modification family protein Png2): png2delta (deletion, cell growth assay) PMID:25483073
- usp102 (U1 snRNP-associated protein Usp102): usp102delta (deletion, cell growth assay) PMID:25483073
- erd1: erd1delta (deletion, cell growth assay) PMID:25483073
- alg9: alg9delta (deletion, cell growth assay) PMID:25483073
- ppk31: ppk31delta (deletion, cell growth assay) PMID:25483073
- arb2: arb2delta (deletion, cell growth assay) PMID:25483073
- grp2: grp2delta (deletion, cell growth assay) PMID:25483073
- atd1: atd1delta (deletion, cell growth assay) PMID:37445861
- cbp6 (respiratory chain complex assembly protein Cbp6): cbp6delta (deletion, cell growth assay) PMID:37445861
- rpl3001: rpl3001delta (deletion, microscopy) PMID:27255861
- ccq1: ccq1delta (deletion, cell growth assay) PMID:25483073
- dad1: dad1delta (deletion, cell growth assay) PMID:25483073; dad1delta (deletion, microscopy) PMID:27255861; dad1delta (deletion, cell growth assay) PMID:37445861
- pap1: pap1delta (deletion, cell growth assay) PMID:25483073
- vgl1: vgl1delta (deletion, cell growth assay) PMID:25483073
- dss1: dss1delta (deletion, cell growth assay) PMID:25483073
- clr6: clr6-1 (amino_acid_mutation, Not assayed or wild type, cell growth assay) PMID:37445861
- ppr7: ppr7delta (deletion, cell growth assay) PMID:25483073
- smd3: smd3delta (deletion, cell growth assay) PMID:25483073
- gcn3: gcn3delta (deletion, cell growth assay) PMID:25483073
- vps35: vps35delta (deletion, microscopy) PMID:27255861; vps35delta (deletion, cell growth assay) PMID:37445861
- ctu1: ctu1delta (deletion, microscopy) PMID:27255861; ctu1delta (deletion, cell growth assay) PMID:24223771
- ppa2: ppa2delta (deletion, cell growth assay) PMID:25483073
- bdf1: bdf1delta (deletion, cell growth assay) PMID:25483073
- ogm1: ogm1delta (deletion, cell growth assay) PMID:25483073
- erf2: erf2delta (deletion, cell growth assay) PMID:25483073
- zuo1: zuo1delta (deletion, cell growth assay) PMID:25483073
- rpl2001: rpl2001delta (deletion, cell growth assay) PMID:25483073
- cox16: cox16delta (deletion, cell growth assay) PMID:25483073
- aps1 (diadenosine 5',5'''-p1,p6-hexaphosphate hydrolase Aps1): aps1delta (deletion, cell growth assay) PMID:27255861
- SPOM_SPBC409.18: SPBC409.18delta (deletion, cell growth assay) PMID:25483073
- nse5: nse5delta (deletion, cell growth assay) PMID:25483073
- sep1: sep1delta (deletion, cell growth assay) PMID:25483073
- ncs1: ncs1delta (deletion, cell growth assay) PMID:25483073
- swr1: swr1delta (deletion, cell growth assay) PMID:25483073
- scs7: scs7delta (deletion, cell growth assay) PMID:25483073
- rps29: rps29delta (deletion, cell growth assay) PMID:25483073
- pms1: pms1delta (deletion, microscopy) PMID:27255861
- nep2: nep2delta (deletion, cell growth assay) PMID:25483073
- rad51 (RecA family recombinase RAD51): rad51delta (deletion, cell growth assay) PMID:25483073; rad51delta (deletion, microscopy) PMID:27255861; rad51delta (deletion, cell growth assay) PMID:37445861
- rpl6: rpl6delta (deletion, cell growth assay) PMID:25483073
- rps102: rps102delta (deletion, cell growth assay) PMID:25483073
- ppt1: ppt1delta (deletion, cell growth assay) PMID:37445861
- set1 (histone H3-K4 methyltransferase Set1): set1delta (deletion, cell growth assay) PMID:25483073
- cdt2 (WD repeat protein Cdt2): cdt2delta (deletion, cell growth assay) PMID:37445861
- rpl1802: rpl1802delta (deletion, cell growth assay) PMID:25483073
- sde2: sde2delta (deletion, cell growth assay) PMID:25483073
- sre2: sre2delta (deletion, cell growth assay) PMID:25483073
- atg5: atg5delta (deletion, cell growth assay) PMID:25483073
- apm1 (AP-1 complex subunit mu): apm1delta (deletion, microscopy) PMID:27255861; apm1delta (deletion, cell growth assay) PMID:27255861
- sft2: sft2delta (deletion, cell growth assay) PMID:25483073
- mhf2: mhf2delta (deletion, cell growth assay) PMID:25483073; mhf2delta (deletion, cell growth assay) PMID:37445861
- saf1: saf1delta (deletion, cell growth assay) PMID:25483073
- tra1: tra1delta (deletion, cell growth assay) PMID:25483073
- atg1801: atg1801delta (deletion, cell growth assay) PMID:25483073
- SPOM_SPAC9G1.07 (Schizosaccharomyces specific protein): SPAC9G1.07delta (deletion, microscopy) PMID:27255861
- dar2: dar2delta (deletion, cell growth assay) PMID:25483073
- arb1: arb1delta (deletion, cell growth assay) PMID:25483073
- spf1: spf1delta (deletion, cell growth assay) PMID:25483073
- ngg1: ngg1delta (deletion, cell growth assay) PMID:25483073; ngg1delta (deletion, cell growth assay) PMID:37445861
- mss116: mss116delta (deletion, cell growth assay) PMID:25483073
- eaf7: eaf7delta (deletion, cell growth assay) PMID:25483073
- clg1: clg1delta (deletion, cell growth assay) PMID:25483073
- rhp6: rhp6delta (deletion, cell growth assay) PMID:25483073
- raf1: raf1delta (deletion, cell growth assay) PMID:25483073
- vph2 (V-ATPase assembly protein): vph2delta (deletion, cell growth assay) PMID:37445861
- hos2: hos2delta (deletion, cell growth assay) PMID:25483073
- eos1: eos1delta (deletion, cell growth assay) PMID:25483073
- tdh1: tdh1delta (deletion, cell growth assay) PMID:25483073
- dsk2: dsk2delta (deletion, cell growth assay) PMID:25483073
- SPOM_SPBC16C6.01C: SPBC16C6.01cdelta (deletion, cell growth assay) PMID:25483073
- med1: med1delta (deletion, cell growth assay) PMID:25483073
- uge1: uge1delta (deletion, cell growth assay) PMID:25483073
- cph2: cph2delta (deletion, cell growth assay) PMID:25483073
- swd1: swd1delta (deletion, cell growth assay) PMID:25483073
- guf1: guf1delta (deletion, microscopy) PMID:27255861
- rho3: rho3delta (deletion, cell growth assay) PMID:25483073
- swd3: swd3delta (deletion, cell growth assay) PMID:25483073
- SPOM_SPAC30D11.14C: SPAC30D11.14cdelta (deletion, cell growth assay) PMID:25483073
- set3: set3delta (deletion, cell growth assay) PMID:25483073
- pho1: pho1delta (deletion, cell growth assay) PMID:25483073
- ccr1 (NADPH--hemoprotein reductase): ccr1delta (deletion, cell growth assay) PMID:25483073; ccr1delta (deletion, cell growth assay) PMID:32571823; ccr1-1 (amino_acid_mutation, Not assayed or wild type, cell growth assay) PMID:32571823
- cid14: cid14delta (deletion, microscopy) PMID:27255861; cid14delta (deletion, cell growth assay) PMID:16478992
- coq3: coq3delta (deletion, cell growth assay) PMID:37445861
- spg4: spg4delta (deletion, microscopy) PMID:27255861
- spt8: spt8delta (deletion, cell growth assay) PMID:25483073
- rlc1: rlc1delta (deletion, cell growth assay) PMID:25483073
- alp14: alp14delta (deletion, cell growth assay) PMID:25483073
- ras1: ras1delta (deletion, cell growth assay) PMID:25483073
- ies6: ies6delta (deletion, cell growth assay) PMID:25483073
- cyr1: git2-1 (partial_nucleotide_deletion, Not assayed or wild type, cell growth assay) PMID:15189983
- rpl1801: rpl1801delta (deletion, cell growth assay) PMID:25483073
- fkh2: fkh2delta (deletion, cell growth assay) PMID:25483073
- rdi1: rdi1delta (deletion, cell growth assay) PMID:25483073
- rad55: rad55delta (deletion, cell growth assay) PMID:37445861
- rpb9: rpb9delta (deletion, cell growth assay) PMID:25483073
- mms1 (E3 ubiquitin ligase complex subunit Mms1): mms1delta (deletion, cell growth assay) PMID:37445861
- hem25 (glycine transporter Hem25): hem25delta (deletion, cell growth assay) PMID:37445861
- cox6: cox6delta (deletion, cell growth assay) PMID:37445861
- cox19: cox19delta (deletion, cell growth assay) PMID:25483073; cox19delta (deletion, cell growth assay) PMID:37445861
- arf6: arf6delta (deletion, cell growth assay) PMID:25483073
- alg10 (dolichyl-phosphate-glucose--glycolipid alpha-glucosyltransferase Alg10): alg10delta (deletion, cell growth assay) PMID:25483073
- igo1: igo1delta (deletion, cell growth assay) PMID:25483073
- rud3: rud3delta (deletion, cell growth assay) PMID:25483073
- lsd1: lsd1delta (deletion, cell growth assay) PMID:25483073
- asn2: asn2delta (deletion, cell growth assay) PMID:25483073
- sym1: sym1delta (deletion, cell growth assay) PMID:25483073
- lcp1: lcp1delta (deletion, cell growth assay) PMID:25483073
- rav1: rav1delta (deletion, cell growth assay) PMID:37445861
- cdr1: cdr1delta (deletion, cell growth assay) PMID:25483073
- sdo1 (SBDS family ribosome maturation protein Sdo1): sdo1delta (deletion, cell growth assay) PMID:25483073
- myo52: myo52delta (deletion, cell growth assay) PMID:25483073
- gcn5: gcn5delta (deletion, cell growth assay) PMID:25483073; gcn5delta (deletion, cell growth assay) PMID:37445861
- rps2402: rps2402delta (deletion, cell growth assay) PMID:25483073
- stc1: stc1delta (deletion, cell growth assay) PMID:37445861
- hal3: hal3delta (deletion, cell growth assay) PMID:25483073; hal3delta (deletion, cell growth assay) PMID:24223771
- SPOM_SPCC297.05: SPCC297.05delta (deletion, cell growth assay) PMID:25483073
- csn2: csn2delta (deletion, microscopy) PMID:27255861; csn2delta (deletion, cell growth assay) PMID:37445861
- swi3: swi3delta (deletion, cell growth assay) PMID:25483073
- bdc1: bdc1delta (deletion, cell growth assay) PMID:25483073
- btf3: btf3delta (deletion, cell growth assay) PMID:25483073
- ubp9: ubp9delta (deletion, cell growth assay) PMID:25483073
- nop52: nop52delta (deletion, microscopy) PMID:27255861
- did4: did4delta (deletion, cell growth assay) PMID:25483073
- csn1 (COP9/signalosome complex subunit Csn1): csn1delta (deletion, cell growth assay) PMID:25483073; csn1delta (deletion, microscopy) PMID:27255861; csn1delta (deletion, cell growth assay) PMID:37445861
- cpp1: cpp1delta (deletion, cell growth assay) PMID:25483073
- fil1: fil1delta (deletion, cell growth assay) PMID:25483073
- SPOM_SPCC18.02: SPCC18.02delta (deletion, cell growth assay) PMID:37445861
- rik1: rik1delta (deletion, cell growth assay) PMID:25483073; rik1delta (deletion, cell growth assay) PMID:37445861
- erp2: erp2delta (deletion, cell growth assay) PMID:25483073
- fft3: fft3delta (deletion, cell growth assay) PMID:25483073
- brl2: brl2delta (deletion, cell growth assay) PMID:25483073
- sgf11: sgf11delta (deletion, microscopy) PMID:27255861
- ifh1 (TOR signaling pathway transcriptional corepressor Ifh1): crf1delta (deletion, cell growth assay) PMID:25483073
- rhn1: rhn1delta (deletion, cell growth assay) PMID:25483073
- cch1 (calcium channel protein Cch1): cch1delta (deletion, cell growth assay) PMID:25483073
- nht1: nht1delta (deletion, cell growth assay) PMID:25483073
- tea1: tea1delta (deletion, cell growth assay) PMID:25483073
- erd2: erd2delta (deletion, microscopy) PMID:27255861; erd2delta (deletion, cell growth assay) PMID:37445861
- puf4: puf4delta (deletion, cell growth assay) PMID:37445861
- par1: par1delta (deletion, cell growth assay) PMID:25483073
- mrm2: mrm2delta (deletion, microscopy) PMID:27255861; mrm2delta (deletion, cell growth assay) PMID:24223771
- rpl39: rpl39delta (deletion, cell growth assay) PMID:25483073
- dbl4: dbl4delta (deletion, cell growth assay) PMID:25483073
- psd2: psd2delta (deletion, cell growth assay) PMID:25483073
- ago1 (argonaute): ago1delta (deletion, cell growth assay) PMID:25483073; ago1delta (deletion, cell growth assay) PMID:37445861
- yar1: yar1delta (deletion, cell growth assay) PMID:25483073
- kin1: kin1delta (deletion, cell growth assay) PMID:25483073
- dnf2 (phospholipid-transporting ATPase): dnf2delta (deletion, cell growth assay) PMID:25483073
- arp42: arp42delta (deletion, cell growth assay) PMID:25483073; arp42delta (deletion, cell growth assay) PMID:37445861
- pdc2: pdc2delta (deletion, cell growth assay) PMID:25483073; pdc2delta (deletion, cell growth assay) PMID:37445861
- dad5: dad5delta (deletion, cell growth assay) PMID:37445861
- cnb1: cnb1delta (deletion, cell growth assay) PMID:25483073
- arp6: arp6delta (deletion, cell growth assay) PMID:25483073
- end4: end4delta (deletion, cell growth assay) PMID:25483073
- trm82: trm82delta (deletion, cell growth assay) PMID:25483073
- spf31: spf31delta (deletion, cell growth assay) PMID:25483073
- cor1: cor1delta (deletion, cell growth assay) PMID:25483073; cor1delta (deletion, cell growth assay) PMID:37445861
- vps5 (retromer complex subunit Vps5): vps5delta (deletion, microscopy) PMID:27255861
- bun107: bun107delta (deletion, cell growth assay) PMID:25483073
- pep3: pep3delta (deletion, cell growth assay) PMID:25483073
- SPOM_SPCC1739.08C: SPCC1739.08cdelta (deletion, cell growth assay) PMID:25483073
- mrpl1: mrpl1delta (deletion, cell growth assay) PMID:25483073
- raf2: raf2delta (deletion, cell growth assay) PMID:37445861
- pds5: pds5delta (deletion, cell growth assay) PMID:25483073
- tbc13 (GTPase-activating protein): tbc13delta (deletion, cell growth assay) PMID:25483073
- clr3 (class 2 histone deacetylase Clr3): clr3delta (deletion, cell growth assay) PMID:37445861
- pqr1: pqr1delta (deletion, cell growth assay) PMID:25483073
- ypt3: ypt3-i5 (unknown, Not assayed or wild type, cell growth assay) PMID:27255861
- rpl4101: rpl4101delta (deletion, cell growth assay) PMID:25483073
- gos1: gos1delta (deletion, cell growth assay) PMID:25483073
- ppr6: ppr6delta (deletion, microscopy) PMID:27255861
- arg3: arg3delta (deletion, cell growth assay) PMID:25483073
- mms19: mms19delta (deletion, cell growth assay) PMID:25483073; mms19delta (deletion, microscopy) PMID:27255861
- wbp4: wbp4delta (deletion, cell growth assay) PMID:25483073
- fhl1: fhl1delta (deletion, cell growth assay) PMID:25483073
- lac1: lac1delta (deletion, cell growth assay) PMID:25483073
